abnormality of macular pigmentation
Homo sapiens, Harmonizome dataset HPO Gene-Disease Associations

Abnormality of macular or foveal pigmentation. (Human Phenotype Ontology, HP_0008002)

Link: http://compbio.charite.de/hpoweb/showterm?id=HP:0008002
Set type: phenotype
Association: gene-phenotype associations by mapping disease genes to disease phenotypes
Measurement: association by data aggregation

Genes (12):
CNGB3 RIMS1 PCYT1A TMCO1 OPN1MW OPN1LW RD3 PROM1 PAX2 CACNA1F ABCA4 RAB28
